Organism: Danio rerio
Source: Gene Ontology annotations
Aspect: cellular component
Evidence codes: IBA biological aspect of ancestor

Genes annotated directly (2):
- nup188 (nucleoporin 188): part of, IBA
- nup205 (nucleoporin 205): part of, IBA

GO term: nuclear pore inner ring
A subcomplex of the nuclear pore complex (NPC) that forms the inner rings of the core scaffold, a lattice-like structure that gives the NPC its shape and strength. In S. cerevisiae, the two inner rings are each composed of Nup192p, Nup188p, Nup170p and Nup157p. In vertebrates, the two inner rings are each composed of Nup205, Nup188 and Nup155. Components are arranged in 8-fold symmetrical 'spokes' around the central transport channel. A single 'spoke', can be isolated and is sometimes referred to as the Nup170 complex.
Identifier: GO:0044611
Synonyms: Nup170 complex
Parent terms: is a nuclear protein-containing complex; part of nuclear pore
